NCI-H1155
Homo sapiens, Enrichr library DepMap WG CRISPR Screens Sanger CellLines 2019

Set type: genes whose CRISPR knockout reduces the fitness of a cancer cell line
Resource: https://depmap.org/

Genes (431):
TMEM242, AGAP6, NDUFS7, GTF2H4, MRPL37, ATP5F1C, MRPS28, PDSS1, CREBBP, MRPL24, MRPL3, ISCA2, DRC1, MRPL19, PSMC5, PIGC, AK4, MLST8, MRPS16, ATP5PB, NDUFAB1, TRUB2, PRAC1, COX5A, MICOS10,
THG1L, SFSWAP, DDX11, GLRA1, COQ2, CDCA5, DLST, PTMA, TOMM20, FARS2, MAP1LC3B, PFDN1, MAGOHB, SSBP1, PCYOX1L, MED29, MRPS9, H2BC21, NELFA, PRKG1, TMX2, COXFA4, CRIPTO, MRPS24, LLPH,
SNRNP48, POT1, CTC1, ISCA1, LSM10, GOLT1B, URM1, QRSL1, TUBG2, MRPL28, SNIP1, H2BC17, CMC1, TARS2, TIMM23, NDUFS2, SLC25A26, SARS2, OGDH, COX6B1, PPIL1, PLCZ1, ZNF559, MRPL58, H2AB1,
MEAF6, MCTS1, COX6C, GML, ATP5MGL, INTS5, TSEN2, PMS1, ORC3, COX7C, GCSH, ZC3H13, DRD5, TSEN34, MRPL9, TBCC, DPCD, H2AZ1, GABPB1, LETMD1, MOCS3, RAB41, KRTAP4-8, MRPL15, ATP5F1B,
GTF2H2, TRAM1L1, EEF2KMT, VBP1, COX19, COX4I1, ORC5, KMT2B, NOP9, ELP5, MRPL12, MRPS26, MTG2, CCDC86, TELO2, SPRR1B, BRD8, FTSJ3, NDUFA8, SCGB1C1, COX5B, EEF1G, MRPL50, ISY1-RAB43, POTEF,
POLR2M, SURF6, RRP36, ZNHIT3, MRPL54, NKAIN2, ATP5PO, SFTA2, XRCC4, VCX2, KDM2A, PAF1, RNF40, COG1, RPN1, TTC19, GATC, VDAC2, COX20, PDCD6IP, NSMCE4A, PPP1R14B, MRPL32, ITGB1, UQCRB,
PA2G4, HSBP1, MRPS34, MTRF1L, NDUFA3, RTN4IP1, TTF1, MRPL35, KRAS, NDUFS5, USP8, GTF2H3, RPS19BP1, CCDC179, UBE2S, MRPL48, HNRNPA1L2, SHOC2, NACA, TRMT10C, TEFM, KTI12, NDUFB7, BRD1, KPNA4,
CLASRP, MRPL44, RTEL1, NFYB, MRPS30, VCX, PRB1, MARS2, GNB1L, RUMY4, C12orf75, HBS1L, TPI1, H2BC26, MRPL11, CBX3, ZNF593, TMEM167A, TTF2, RAB5A, STN1, ASAH1, POLRMT, PGS1, NSMCE2,
CYC1, DNAAF10, CHCHD1, TBL1XR1, CENPT, MRPL10, NDUFS1, EIF1AY, DDX19A, EAPP, TFAM, RAB9A, CD3D, NDUFA11, UROD, TSEN54, GTF2IRD2B, NAIP, PDCD2, MRPL51, NOTCH2NLA, NDUFC2, OSBP, LCE2B, FECH,
GFM1, MBTPS2, VPS13D, NDUFAF2, PRP4K, MYCN, KRTAP12-4, CLEC18C, MRPL38, ZMAT5, NHLRC2, TBP, ELP2, ADCY8, MRPS5, KIF20A, DCPH1, IER3IP1, ZC3H18, PCDHGA1, CYCS, DIDO1, MRPL43, KANSL1, HIGD2A,
VARS2, MRPS25, MRPL16, NDUFA9, IPO7, WNT6, PDCD5, MRPS15, ZNHIT6, NDUFA13, ZNHIT1, ADH5, ULBP2, DLD, RAB1A, MRPS2, FANCM, CTU1, PPP1CA, CRLS1, RBSN, MRPL46, DIS3, BMI1, DNM1L,
WAC, GEMIN2, MRPS18C, RFC1, YARS2, TUBB2B, AURKAIP1, DMRTB1, ARPC3, RGPD2, PPIE, TDG, YWHAZ, VPS35, DNMT1, PRKAG1, MRPS35, ING3, TYRO3, MRPS11, GTPBP10, MRPL17, NIT2, MRPS27, SDHB,
CCDC102A, NFYA, YME1L1, DEFB128, SLIRP, PRKRA, METTL18, CIT, GAR1, OLA1, ACER1, PLEKHF2, ASH2L, NDUFB10, VPS37A, MED8, NAA25, MRPL41, NUP58, BNIP3, KAT7, NDUFAF1, MRPS22, MCMBP, PPAN-P2RY11,
GADD45GIP1, APIP, OXA1L, ANO3, MRPS33, DYRK1A, COQ4, CDK2, MRPL45, WDR55, SVBP, CENPH, GATB, ALDH9A1, MRPS18B, NOC3L, SAMD9L, UQCRC1, YWHAE, PPP1R15B, MRPL18, COG3, MTPAP, HNRNPCL1, SDHA,
PRAMEF2, NDUFV1, MRPS6, ATP5PD, KAT5, COG2, PTMS, CTU2, MRPL22, MRPL4, CYP2C9, RPL10, STX5, SCARB2, NOLC1, NDUFB6, FAM86C1P, H3C15, ZNF236, GFER, CCNB1, MZT2A, MTERF3, CCDC174, MLX,
TAF5, MRPL55, BUD13, WDR46, ETFRF1, TFDP1, GLRX5, AASS, PARS2, CSN1S1, HEATR3, NUMA1, SPRR2G, UQCRC2, NDUFB1, YEATS4, USP36, SART1, SRSF6, SUGT1, FASTKD5, ABHD15, BAK1, RFPL4A, METTL17,
NDUFA5, LRPPRC, PELO, MRPS18A, MRPL21, DCTN1, SNRPC, ZNF428, MRPS12, CTAG1B, PLEC, IDI1, MRPS17, HNRNPM, PLEKHG4, SDHD, NDUFA10, LIAS, VPS72, HIGD1A, MRPL13, PSMD8, DNAJA1, PFDN5, RGS13,
PPP4R2, UBE2N, MRPL42, PNKP, MNAT1, MRPL23
